microRNA set: GO0001954 positive regulation of cell matrix adhesion
Species: Mus musculus
Database: miEAA, miRWalk GO mature

microRNAs (15):
- mmu-miR-362-5p
- mmu-miR-223-3p
- mmu-miR-324-3p
- mmu-miR-9-5p
- mmu-miR-425-5p
- mmu-miR-7b-5p
- mmu-mir-137
- mmu-miR-149-5p
- mmu-miR-124-3p
- mmu-miR-195a-5p
- mmu-miR-15a-5p
- mmu-miR-206-3p
- mmu-miR-340-5p
- mmu-let-7b-5p
- mmu-miR-17-5p
